Regulation of Execution Phase of Apoptosis (GO:1900117)
Homo sapiens, Enrichr library GO Biological Process 2026

Set type: genes annotated to a Gene Ontology biological process
Resource: http://www.geneontology.org/

Genes (19):
BCL2L1 BOK CASP10 CASP8 CASP9 CIDEA CXCR3 DFFA DLC1 FAP FZD3 HSPD1 HTRA2 NDUFA13 PTGIS SIRT2 TP53 TP53BP2 ZC3H12A
